adenylate cyclase-inhibiting G protein-coupled receptor signaling pathway
Caenorhabditis elegans, Gene Ontology annotations

A G protein-coupled receptor signaling pathway in which the signal is transmitted via the inhibition of adenylyl cyclase activity and a subsequent decrease in the intracellular concentration of cyclic AMP (cAMP).

Identifier: GO:0007193
Synonyms: adenylate cyclase-inhibiting GPCR signaling pathway; G protein signaling, adenylate cyclase inhibiting pathway; G protein signaling, adenylyl cyclase inhibiting pathway; G protein signalling, adenylate cyclase inhibiting pathway; G protein signalling, adenylyl cyclase inhibiting pathway; G-protein signaling, adenylate cyclase inhibiting pathway
Parent terms: is a adenylate cyclase-modulating G protein-coupled receptor signaling pathway
Child terms with annotated genes: adenylate cyclase-inhibiting dopamine receptor signaling pathway (1); adenylate cyclase-inhibiting G protein-coupled glutamate receptor signaling pathway (5); adenylate cyclase-inhibiting G protein-coupled acetylcholine receptor signaling pathway (3); adenylate cyclase-inhibiting serotonin receptor signaling pathway (2); adenylate cyclase-inhibiting adrenergic receptor signaling pathway (2)
Aspect: biological process
Evidence codes: IDA direct assay; IMP mutant phenotype

Genes annotated directly (2):
- npr-3 (Neuropeptide receptor 3): involved in, IDA PMID:12937167
- pde-4 (Phosphodiesterase;putative 3',5'-cyclic-AMP phosphodiesterase pde-4): involved in, IMP PMID:24015261

Further genes annotated to more specific terms (13):
- C30A5.10 (uncharacterized protein)
- dop-3 (Dopamine receptor 3)
- dop-4 (Dopamine receptor 4)
- F35H10.10 (G-protein coupled receptors family 3 profile domain-containing protein)
- gar-1 (G-protein coupled receptors family 1 profile domain-containing protein;putative muscarinic acetylcholine receptor gar-1)
- gar-2 (G-protein coupled receptors family 1 profile domain-containing protein;Muscarinic acetylcholine receptor gar-2)
- gar-3 (Muscarinic acetylcholine receptor gar-3)
- mgl-1 (G-protein coupled receptors family 3 profile domain-containing protein;putative metabotropic glutamate receptor mgl-1)
- mgl-2 (G-protein coupled receptors family 3 profile domain-containing protein)
- mgl-3 (G-protein coupled receptors family 3 profile domain-containing protein)
- octr-1 (G-protein coupled receptors family 1 profile domain-containing protein)
- ser-2 (G-protein coupled receptors family 1 profile domain-containing protein;Tyramine receptor Ser-2)
- tyra-2 (Tyramine receptor tyra-2)
